pharynx development
Danio rerio, FishEnrichr library Phenotype GeneRIF Predicted zscore

Set type: genes predicted for the term from their co-expression with genes already linked to it

Genes (78):
hdac1, metap2b, tdgf1, klf17, akt2, bmp2b, nucleolin, gata6, ephb4b, ctnna1, fgf3, ctcf, esco2, slc43a1a, sae1, fbl, etv4, ajuba, fzd7a, sox11b, ackr3b, lfng, akap12b, cyp26a1, sall4,
frem1b, rock2a, fzd7b, lft1, elavl1a, vangl2, sulf1, arf1, dlx3b, hcfc1a, gspt1l, dusp6, ssrp1a, nog1, ccnd1, rac1a, yap1, panx1a, ybx1, efnb2b, ddx39ab, snai1a, dvl2, ryk, igf2bp1,
smo, wnt5b, lamb1a, pard6gb, krt8, alcamb, amotl2a, gpc4, id1, net1, snu13b, irx7, cdh1, rbmx, ism1, ftr82, dld, ror2, rarab, smarca4a, cemip2, cers2b, ncaph, sfrp1a, wls,
bms1, fgfr1a, cldne
